chlorotrianisene
Homo sapiens, DSigDB

Evidence: text mining of abstracts

Genes named with it (3):
- TNF (tumor necrosis factor): PMID 23349978, 23342154, 21785222, 21722904, 21880947, 24424050
- ADAM17 (ADAM metallopeptidase domain 17): PMID 22357929, 23342154, 21880947, 20168049, 20168049, 21778143
- ACE (angiotensin I converting enzyme): PMID 22174750, 23660814, 20214946, 21810173, 24195771, 24195771
